adenylate cyclase binding
Schizosaccharomyces pombe, Gene Ontology annotations

Binding to an adenylate cyclase.

Identifier: GO:0008179
Synonyms: adenylyl cyclase binding
Parent terms: is a enzyme binding
Aspect: molecular function
Evidence codes: IBA biological aspect of ancestor

Genes annotated directly (1):
- cap1 (adenylyl cyclase-associated protein Cap1): enables, IBA
